# Translation

Organism: Homo sapiens
Source: miEAA, miRPathDB Reactome mature

microRNAs (31):
hsa-miR-4477a, hsa-miR-323b-5p, hsa-miR-410-5p, hsa-miR-193b-3p, hsa-miR-324-3p, hsa-miR-494-5p, hsa-miR-324-5p, hsa-miR-484, hsa-miR-125b-5p, hsa-miR-218-5p, hsa-miR-1243, hsa-miR-4433a-5p, hsa-miR-3654, hsa-miR-331-3p, hsa-miR-488-3p, hsa-miR-1260b, hsa-miR-186-5p, hsa-miR-615-3p, hsa-miR-1180-3p, hsa-miR-99a-5p, hsa-miR-744-5p, hsa-miR-100-5p, hsa-miR-149-5p, hsa-miR-652-3p, hsa-miR-155-5p,
hsa-miR-1250-5p, hsa-miR-18a-3p, hsa-miR-92a-3p, hsa-miR-16-5p, hsa-miR-423-3p, hsa-miR-99b-3p
